monoacylglycerol biosynthetic process
Bos taurus, Gene Ontology annotations

The chemical reactions and pathways resulting in the formation of monoacylglycerol, any ester of glycerol in which any one of its hydroxyl groups has been acylated with a fatty acid, the other being non-esterified.

Identifier: GO:0006640
Synonyms: monoacylglycerol anabolism; monoacylglycerol biosynthesis; monoacylglycerol formation; monoacylglycerol synthesis; monoglyceride biosynthesis; monoglyceride biosynthetic process
Parent terms: is a monoacylglycerol metabolic process; is a acylglycerol biosynthetic process
Aspect: biological process
Evidence codes: IEA electronic annotation; ISS sequence or structural similarity

Genes annotated directly (5):
- DGAT2 (diacylglycerol O-acyltransferase 2): involved in, ISS
- DGAT1 (diacylglycerol O-acyltransferase 1): involved in, IEA; ISS
- PLA2G4A (phospholipase A2 group IVA): involved in, ISS
- AWAT2 (acyl-CoA wax alcohol acyltransferase 2): involved in, IEA
- LOC618076 (2-acylglycerol O-acyltransferase 3): involved in, IEA
